# proteasome assembly

Organism: Homo sapiens
Source: Gene Ontology annotations
Aspect: biological process
Evidence codes: IBA biological aspect of ancestor; IDA direct assay; IEA electronic annotation; IMP mutant phenotype; TAS traceable author statement

The aggregation, arrangement and bonding together of a mature, active proteasome complex.

Genes annotated directly (6):
- ADRM1 (ADRM1 26S proteasome ubiquitin receptor): involved in, IDA PMID:16990800
- PSMD11 (proteasome 26S subunit, non-ATPase 11): involved in, IMP PMID:22972301
- POMP (proteasome maturation protein): involved in, IMP PMID:17948026; IEA; IBA
- PSMG2 (proteasome assembly chaperone 2): involved in, IBA
- PSMB5 (proteasome 20S subunit beta 5): involved in, TAS
- OTUD6B (OTU deubiquitinase 6B): involved in, IMP PMID:28343629

Genes annotated directly: involved in, IEA (6):
- ECPAS (Ecm29 proteasome adaptor and scaffold)
- PSMD5 (proteasome 26S subunit, non-ATPase 5)
- PSMG1 (proteasome assembly chaperone 1)
- PSMG3 (proteasome assembly chaperone 3)
- PSMG4 (proteasome assembly chaperone 4)
- SEM1 (SEM1 26S proteasome subunit)

Further genes annotated to more specific terms (2):
- PSMD10 (proteasome 26S subunit, non-ATPase 10)
- PSMD9 (proteasome 26S subunit, non-ATPase 9)

Identifier: GO:0043248
Synonyms: proteasome complex assembly; proteasome maturation
Parent terms: is a protein-containing complex assembly
Child terms with annotated genes: proteasome regulatory particle assembly (3); proteasome core complex assembly (4)
